Set: Tritanopia ORPHA:88629
Species: Homo sapiens
Database: Enrichr library Orphanet Augmented 2021
Set type: genes associated with a disease
Resource: http://www.orphadata.org/

Genes (101):
KIF7, CTNNAL1, GNB3, MIPEPP3, SLC39A14, FAM86MP, MTMR2, AC112497, RPL23AP42, AC008914, TAF9P3, CDRT15, PGM3, ARR3, CYCSP10, AC087350, POLR2KP1, FAM217A, TSLIG3A, WASH4P, LMAN1, DHFRP1, HNRNPA1P16, RAB41, GAPDHS,
AC008746, MTHFD1L, COX4I1P2, CYCSP24, LOXL2, POPDC3, AC109631, SLC35G2, IGSF5, RPS28P7, SND1, AC068134, SERINC4, AC004383, STRAP, GPR3, MYO1H, AC073415, AC069257, GEMIN8P4, DYRK3, FOXO3B, POGLUT2, FAM27B, FKBP14,
CNTF, GTF2IP23, CDH12P2, KDM4D, COX5BP6, AC108463, GNL3LP1, AC012314, AC007326, PSMC3IP, TMX2P1, AC005943, TBCE, TSSK5P, RPL39P36, XPOT, YAE1, UBE2FP1, CETN4P, PGBD1, ISCA1P4, CTPS1, EMC1, FGD1, ZNF29P,
GARS1, IPO5, TCAF1P1, PLAC8L1, DPY19L2P5, RAB23, C5orf34, IARS1, LOX, WDR88, KDELR3, ANKRD61, ERICH6B, UBE2FP3, SPDL1, CALU, NOMO1, FKBP7, AC016577, AC069282, DONSON, EXTL2, MCMDC2, RPL12P16, OPN1SW,
TMEM237
